# neurodevelopmental disorder with cerebellar atrophy and motor dysfunction

Organism: Drosophila melanogaster
Source: Alliance of Genome Resources disease annotations
Evidence codes: IEA electronic annotation

An autosomal recessive intellectual developmental disorder characterized by cerebellar atrophy and global developmental delay with cognitive impairment, speech delay, and prominent motor abnormalities including axial hypotonia, gait ataxia, and appendicular spasticity that has material basis in homozygous or compound heterozygous mutation in the GEMIN5 gene on chromosome 5q33.2.

Associated genes (1):
- rig (rigor mortis): implicated, CEC (P{KK105403}unspecified) PMID:33963192 | implicated via orthology, IEA based on GEMIN5 (Hsa)

Identifier: DOID:0070443
Synonyms: GEMIN5-RELATED NEURODEVELOPMENTAL DISORDER; NEDCAM
Parent terms: is a autosomal recessive intellectual developmental disorder; is a primary cerebellar degeneration
